Organism: Homo sapiens
Source: Enrichr library Cancer Cell Line Encyclopedia
Set type: genes highly expressed in a cancer cell line relative to other lines
Resource: https://portals.broadinstitute.org/ccle/home

Genes (250):
PAK6-AS1, EGF, PPP1R3D, LOC100505906, MTERF4, GGPS1, HEATR4, SRARP, DYNLRB2, ZMAT1, ADPRHL1, LRRC31, CLCA2, RUSC1, CATSPERB, MAGIX, THRSP, TTC36, SLC44A4, PIP, LOC100507378, FBP1, KRT35, ANKRD34A, SLC12A1,
HEXIM2, IL1RAPL2, DNASE1, RAB3D, CRABP1, LOC100652995, PI4KB, NDST4, C1orf53, HID1, LOC440335, LINC00458, FBXL8, KREMEN2, FAM221B, FOLH1, CARD14, CBLN2, PRR14L, PRODH, AGR3, CRAT, LOC340017, PADI2, KIFC2,
TMEM62, LOC100506696, PSMD4, PEX11A, ANKRD13D, EFNA3, WDR26, GPC5, AR, DENND1B, CYP4Z2P, STOX1, RHOV, DSCAM-AS1, TBC1D30, PEX11B, ERBB4, UPK1A, FAM47A, LOC100505938, PP14571, HS6ST3, HPX, RPS6KB2, CORO1B,
IARS2, LMTK3, LRRK2, HCN3, CHRM1, ZNF205-AS1, SLC39A11, ZBTB42, EPN3, FGFR4, FOXI1, NLGN1, CRYM, GUCD1, AZGP1, PKHD1L1, OTOR, FAM66C, TFAP2B, LOC100507423, CRACR2B, C2CD4A, CIB3, TMEM134, MB,
SCGB2A2, TEX19, PLA2G4F, TBATA, LOC100652860, C8orf34, CGA, MALRD1, CXCL17, LTF, COG4, ZFYVE19, ARMC7, CCT6B, LRRC37A3, MRPL55, LRRC75B, SPDEF, SMPD3, OAZ3, GABRD, UBR1, TRIM3, NEIL1, REEP6,
ADGRV1, ABCB9, RIIAD1, ABCA12, ODR4, LOC145837, SLC26A3, VWA7, TNNI3, ZNF687, CLN3, CEACAM7, OXLD1, IRX5, BAHD1, TRPS1, LOC100506354, TRPV6, LOC100128511, TACR3, SUSD4, FA2H, RASL10A, FMOD, ATP13A5,
BRINP3, F7, PVALB, TMEM121, VSIG2, ALDH4A1, FSIP2, ANTKMT, ABCC12, LOC144571, PPT1, ZP2, SLC2A11, SHOC2, CECR2, CCDC57, PXMP4, CACNB4, NPW, DUS2, CASKIN1, FOXA3, SLC25A1, KLF8, DALRD3,
XK, AGAP2, DEGS2, SLC9A2, TMEM86A, LRRC45, PARD6A, GGT6, SERHL2, VTCN1, ABCC11, RAB9BP1, PLIN1, GLUD2, PDPK1, CAPN9, NVL, COG2, SEPTIN12, ABCC6, MINDY1, GARNL3, SCYL3, BPIFA4P, HOMEZ,
TRIM11, HACL2, FLJ38379, PCP2, C1orf56, DCXR, C3orf70, EPHA10, NRK, MYRFL, PRLR, TDO2, LOC100289187, LOC283875, ARF1, FKBP4, APOD, GUK1, TRAV9-2, TFF1, SLC25A18, C1orf35, LOC219347, ALDH3B2, LOC152586,
ENTPD2, CFAP92, JMJD4, SNAP47, RELL2, INSYN1, TLR5, CISH, MUCL1, RAB26, ARX, CRISP3, CEL, WDR73, C9orf152, RBP5, CREB3L4, CASTOR1, HES7, BRF2, CYP4B1, AKR7A3, DNAJC17, MMEL1, GSTA3

Gene set: YMB1 BREAST
